Organism: Mus musculus
Source: miEAA, GO Annotations indirect mature

microRNAs (27):
mmu-let-7b-5p mmu-miR-124-3p mmu-miR-140-3p mmu-miR-146a-5p mmu-miR-146b-5p mmu-miR-149-5p mmu-miR-15a-5p mmu-miR-17-5p mmu-miR-1894-3p mmu-miR-1a-3p mmu-miR-200a-3p mmu-miR-206-3p mmu-miR-23a-3p mmu-miR-23b-3p mmu-miR-24-3p mmu-miR-29b-1-5p mmu-miR-3082-5p mmu-miR-329-3p mmu-miR-362-3p mmu-miR-466f-3p mmu-miR-466i-3p mmu-miR-466l-3p mmu-miR-5122 mmu-miR-598-3p mmu-miR-700-3p
mmu-miR-743a-3p mmu-miR-743b-3p

microRNA set: neural crest cell migration involved in autonomic nervous system development (GO:1901166)
